# transcriptionpcr

Organism: Homo sapiens
Source: Harmonizome dataset GeneRIF Biological Term Annotations
Set type: biological term
Association: gene-biological term associations from literature-supported statements describing functions of genes
Measurement: association by literature curation

Genes (14):
AP1M2, BUB1, BUB1B, CDH1, ESRP1, GADD45A, GDF11, MAL2, MAPK8, PALB2, PROM2, PRSS8, RXFP1, SFTPC
